Disease: Alphavirus Infections
Species: Rattus norvegicus
Database: Rat Genome Database disease ontology annotations
Description: Virus diseases caused by members of the ALPHAVIRUS genus of the family TOGAVIRIDAE.
Identifier: DOID:9007339
Synonyms: Alpha Virus Infection; Alphavirus Infection; Alpha Virus Infections; Alphavirus infectious disease
Parent terms: is a Togaviridae Infections
Child terms with annotated genes: chikungunya (2)
Evidence codes: ISO sequence orthology

Genes annotated directly (1):
- Aicda (activation-induced cytidine deaminase): severity, ISO PMID:29321331

Further genes annotated to more specific terms (2):
Bst2 RT1-Bb
